# N (Notch)

Organism: Drosophila melanogaster
Source: ChIP-Atlas target genes
Method: ChIP-seq peaks within 1 kb of the transcription start site, averaged over public experiments; at most 1,000 genes are listed

Genes ranked by mean peak score (624):
ORY, wcy, Snoo, CG33640, inaE, L, Mbs, disco, l(3)80Fg, Trf2, Mhcl, Akt, dmpd, ND-20, oc, CG7900, CkIalpha, disco-r, Yeti, Prx6c, PDZ-GEF, Socs16D, Arl4, 18w, d4,
RpS19a, Rok, CG10395, kibra, grn, Fbxo42, CG3045, CG11360, pie, Wdfy2, CG10376, CG10343, Acbp5, Zip102B, Fis1, Rnf11, dbr, SNF4Agamma, Gyf, toc, Cdc27, Gug, CG6983, ctrip, fwd,
mib1, Oatp74D, PolQ, CG6333, lilli, NTPase, pyd, sordd1, e(y)3, Rcd-1, Ire1, Mrm2, apolpp, Zyx, Idh3a, CoRest, Mef2, ND-49, Ephrin, eIF4H1, Crk, CG7326, Dora, CG34015, sd,
nub, mys, fs(1)h, eIF4B, Vsx2, Pp2B-14D, Fuca, CG11714, nej, Mcr, CG14434, Bsg, step, ana3, Smox, CG2604, CG8839, CG40045, CG14664, CG1416, CG13707, noi, eEF1alpha1, Vha26, ERp60,
hrm, Tao, Poxm, CG1344, yata, asl, ATPsyngamma, ifc, CG13454, wts, rl, retm, nsl1, frj, dj-1beta, CG8034, Atxn7, Arp2, sdt, mRpL3, Rrp42, Prosbeta1, Graf, Aps, Imp,
CG33453, usp, PlexB, CG4313, Actn, RpS3A, RIOK2, GlnRS, CG31998, Zasp52, CycD, mod, krz, Alg9, z, mei-41, boi, TH1, wg, CG14609, tou, Rho1, rdgBbeta, ari-1, CG43229,
hep, cta, SamDC, PlexA, CG40228, Galphao, Nubpl, CG14464, CG12895, Amun, mor, Sarm, Hel89B, muc, dnc, cmet, cana, alpha-Cat, Vsx1, Ubc10, Shrm, MSBP, Cpr47Ea, CG5033, CG15916,
CG15739, BORCS5, mamo, klu, Syx13, Drat, Cyt-b5, Pde8, H, Cdc42, coro, bdg, PMCA, Hcf, CG9992, CG4239, Adss, sty, mbc, Optix, Nup98-96, CG12896, CG11700, path, Slip1,
Mob2, CG7394, CG46466, ck, brk, Ptp61F, Gdap2, Dbp80, CG34462, CG32486, CG10543, 312, wapl, so, SoxN, Klp10A, CG13784, CDK2AP1, Socs36E, CG10555, yps, vsg, Ubc6, UQCR-11, SH3PX1,
roq, mei-S332, homer, Vrp1, Unc-115a, RanBPM, Liprin-alpha, Hsl, Ate1, Afti, ATPsynE, mthl1, bi, SNRPG, CG9776, CG14645, Spf45, Gyg, Dyrk3, Cadps, CG44245, CG42741, TRAM, sxc, mip40,
east, ari-2, Tab2, RpL38, Ebp, DIP1, Clamp, CdGAPr, CG8414, CG13551, CG10466, Alg-2, sgg, RhoGEF3, Dlg5, CG4970, hoip, Rrp47, Pka-C1, IP3K2, Doa, DCP2, Bdbt, 14-3-3zeta, Plod,
hyd, gro, Ran, Pgant5, Lint-1, Indy, CG5828, vas, solo, sax, bun, brat, Tfb1, TfIIS, Ptpmeg2, Nop17l, CG11095, Arc2, rdx, raskol, mRpS16, cyc, cg, Usp47, ERR,
DnaJ-1, CG3061, CG2162, Atg18a, nmdyn-D6, mRpS25, da, Ubr1, SP1173, Reph, Men-b, Eip63E, Cpsf6, CG6051, cv, csw, Zdhhc8, Mapmodulin, MED21, CG30389, BCL7-like, Fmr1, CG44774, pho, RhoGAPp190,
CG12024, TSG101, CG8306, Vha68-1, mTor, MED26, CG10600, Abd-B, trx, fus, fl(2)d, CG13339, ppk8, abs, Yif1, Traf4, RpS21, Ranbp16, ND-AGGG, Gprk1, CycG, Cals, CG6425, CG41378, CG3104,
CG14641, CG13445, Arf4, lbk, jigr1, arm, Tsp42Ee, Tsp42Ed, Osbp, CG34210, CG18259, CG10731, sofe, Taf3, Unr, CG33941, CG2186, Ank, conv, Sps1, Myo31DF, CaMKI, CG6094, mthl3, dan,
MFS10, CG32638, CG15717, CG9171, Sqor, CG14990, CG14657, dve, caps, PIP4K, AGO1, psq, ph-d, CG6962, CG31368, THADA, Hers, CG14442, CG14304, mei-P26, Pits, Gp150, CG33474, CG11825, lectin-22C,
Su(dx), RhoGEF2, GATAd, Cul2, CG3744, CG31381, CG11089, tefu, Hsc70-4, Eip74EF, Cpsf5, CG8468, CG4022, CG12567, ttv, capu, Pp2C1, Nuf2, CycT, CanA-14F, CG4404, Ack, par-1, flfl, dsx,
Diedel, CG2310, su(Hw), hts, gw, cora, S6KL, Polr2I, CalpA, CG6961, ci, Tet, CG12054, Bicra, ATPsynC, Not3, ksh, hh, fwe, Tsp42Ea, RpL21, Pfrx, CkIIalpha-i1, CG30159, CG14200,
CG12204, Xrp1, Wdr62, dl, Synd, Oda, IntS3, Gli, Cpsf160, CG33217, BTBD9, Atg8a, Asx, AkhR, Aatf, PRL-1, LIMK1, EndoGI, CG9853, CG8026, CG45085, CG14647, Rap1, CrebB, CG31122,
CG10864, mura, chif, Tm1, Sec61alpha, Daxx, CG45218, CG4455, Hyls1, l(1)G0289, Cdc14, Vha16-1, Rab35, GstE12, CG9281, CG15601, sqh, dtn, Rab10, His4:CG33909, His4:CG33905, His4:CG33903, His4:CG33901, His4:CG33889, His4:CG33887,
His4:CG33885, His4:CG33883, His4:CG31611, His3:CG33866, His3:CG33863, His3:CG33860, His3:CG33857, His3:CG33854, His3:CG33851, His3:CG33848, His3:CG33845, His3:CG33842, His3:CG33839, His3:CG33836, His3:CG33833, His3:CG33830, His3:CG33827, His3:CG33824, His3:CG33821, His3:CG33818, His3:CG33815, His3:CG33812, His3:CG33809, His3:CG33806, His3:CG33803,
His3:CG31613, CG17068, rib, gzl, dac, raw, nero, mew, dco, Vps11, VhaAC39-1, UbcE2H, Scamp, Gr21a, Chd3, CG3651, CG33062, CG32301, CG1910, CG13947, Ahcy, ptc, l(1)10Bb, akirin, Rbp9,
Pp2A-29B, Gapvd1, gce, car, ast, S, Prps, Grip84, CkIIbeta, spi, smid, SMSr, Lamp1, Esyt2, Cftr, l(2)gl, Larp4B, CG12163, nrv1, Slu7, Pkc98E, Sar1, Arp10, unk, sfl,
mbt, Vps8, RNASEK, Naa30A, Hil, CG9945, Veneno, CG7963, CG5139, CG43348, CG33229, CG11409, msn, RpS5a, Hsf, Chchd2, hrg, Cdep, vir, sim, Ice1, kay, SCAP, CG7465, CG17490,
CG13204, brwl, Syp, msb1l, beat-Ia, Nipped-A, Tmf, CG34178, CG14435, CG11791, tara, InR, CG42524, Dsp1, CG9921, Nf1, CycK, CG31038, prage, Adar, crol, HmgZ, CG30122, CG31415
